DGIdb Drug Targets 2026
Organism: Homo sapiens
Source: Harmonizome
Sets of proteins targeted by drugs by data aggregation

## LAPRITUXIMAB EMTANSINE
Genes: EGFR

## COMPOUND 32 [PMID: 19191557]
Genes: FDFT1

## COMPOUND 9B [PMID: 18986805]
Genes: CDKL1, CDK4, CDK1, CDK2

## [(PF)PHE4]N/OFQ-(1-13)-NH2
Genes: OPRL1

## MONOMETHYL FUMARATE
Genes: KEAP1, HCAR2

## S7958
Genes: TAS2R8

## LMB-100
Genes: MSLN, EEF2

## CALCIUM OXYBATE
Genes: GABBR2, GABBR1

## ADEFOVIR
Genes: OCA2

## BETA-ALANINE
Genes: MRGPRD

## THIAMINE
Genes: SLC19A2, SLC19A3, NFE2L2

## FIRTECAN PEGOL
Genes: TOP1MT, TOP1

## COMPOUND 6B [PMID: 24999562]
Genes: NMUR2

## AFEGOSTAT TARTRATE
Genes: GBA1

## BENZAMIL HYDROCHLORIDE
Genes: KCNH2

## NEUROPEPTIDE B-29
Genes: NPBWR2, NPBWR1

## COMPOUND 1 [OVERHAND ET AL., 1997]
Genes: GGPS1, FDFT1

## AVANAFIL
Genes: PDE5A

## ENTACAPONE
Genes: COMT, MPC2, MPC1L, POLK

## SYNTHETIC CONJUGATED ESTROGENS, A
Genes: PROS1, PROC, SERPINC1, ESR1

## COMPOUND 10 [PMID: 31663733]
Genes: CYP51A1

## PHENFORMIN
Genes: STK11, PRKAA1

## T134
Genes: CXCR4

## COMPOUND 7 [PMID: 22533316]
Genes: LSS

## EPTACOG ALFA PEGOL (ACTIVATED)
Genes: F7

## CNTO-5825
Genes: IL13

## GP100 ANTIGEN
Genes: NPTN, HMGB1, CSF2

## 1-METHYL-L-TRYPTOPHAN
Genes: IDO1

## P59 [PMID: 27108698]
Genes: C5AR2

## AUTOLOGOUS ANTI-CD19 CHIMERIC ANTIGEN RECEPTOR T-CELLS SJCAR19
Genes: CD19

